# RARG (retinoic acid receptor gamma)

Organism: Homo sapiens
Source: ChEA3 tissue library, all tissues
Content: genes co-expressed with the factor in samples of this tissue

Co-expressed genes (300):
CNOT12, BCL9L, GIPC1, SACK1H, PKP3, JUP, NIBAN2, CAPN1, MYO1C, ADAM15, TRAF7, NACC1, RHBDF1, CENPB, AKT1S1, SHC1, LMNA, ZDHHC5, ACTN4, PIEZO1, PTPA, ERF, SMARCD2, EPHB4, TRIM29,
SSH3, APH1A, NHSL3, SCRIB, GANAB, SLC4A2, MAP3K6, FLII, SEC61A1, AKT1, PLXNB2, NDST1, HR, SNX33, MYOF, TRIP6, COL16A1, SERPINH1, CEP170B, MARVELD1, NECTIN1, CAPNS1, PXN, VASN, RAB1B,
ANKRD52, LAMB2, ACTN1, GJB3, RPS6KA4, U2AF2, LZTS2, IGFBP6, MXRA8, FKBP10, LRP10, CD151, EHD2, TNFRSF12A, EIF4G1, SCAF1, INPPL1, HSPB1, GNB2, LAD1, PTK7, TPD52L2, INTS1, RHOD, ITGB5,
TMEM250, SACK1G, SEMA3F, TRIM28, LYPD3, HDGF, MINK1, SLC1A5, MRC2, ESRP2, UPF1, CDC42BPB, INF2, STC2, PLCB3, ITPR3, PERP, CRTAP, PCOLCE, SZRD1, LASP1, LSR, CARM1, HDLBP, ADGRA2,
ANAPC2, TWIST2, PPL, CHPF2, COL6A2, PHLDA3, PRRX2, IRAK1, SLC39A7, PTBP1, SLC2A4RG, SDF4, SDC1, PCNX3, CDC42EP1, CLTB, G6PD, BCAR1, PKM, FLNA, NELFB, IRS1, CHPF, FBLN2, MGAT4B,
SEPTIN9, MFGE8, GAS6, PPP1R14B, AGRN, TACSTD2, ABL1, WDR1, COL6A1, TPM4, STRN4, MOGS, PRSS22, SPINT1, SYDE1, SLC27A4, GPC1, EIF3B, RCN3, EFEMP2, NCOR2, SLC7A5, TFE3, GJB5, ARHGAP23,
RNH1, PRKCSH, LOXL1, SFN, CDC42BPG, EVPL, RRAS, EPS8L2, MYH9, RAD23B, HDAC7, FAM120A, PKP1, NFE2L1, ZC3H7B, SLC7A1, IGFBP4, TKT, SMG5, NFATC4, SLC9A1, IFFO2, S100A16, KLF16, ICMT,
PRPF19, GCN1, CLPTM1, HNRNPUL1, LRRC59, GRHL3, BLTP2, MBTPS1, UBE2Z, CERS2, TSPAN17, MRGPRF, PLXNA1, RAB35, LMNB2, CDH3, KIRREL1, TAX1BP3, MMP2, AP1S1, KDM5C, SLC52A2, TMEM184B, S100A11, FBXL19,
EPN3, DVL1, DDX54, FRMD6, PDLIM7, CLUH, TIMP2, CUEDC1, SENP3, AP3D1, PLOD3, CAVIN1, ZNF865, TBC1D9B, CIC, KRT18, SH3GLB2, LY6E, PLEKHN1, ELMO3, RXRA, KRT80, KRT8, NBL1, NCLN,
DAG1, ALS2CL, HOXC13, TAOK2, ISY1-RAB43, CD248, TEAD3, DVL3, EPS8L1, ATXN7L3, NUCB1, PRR12, GATAD2A, MICALL1, CHMP1A, SMTN, KIF1C, RHOC, SLC10A3, CTNNA1, SURF4, GAS2L1, SELENON, MMP14, SH3PXD2A,
SERINC2, LAMA5, AP2M1, SLC12A4, EPHA2, CCND1, LTBP2, EMILIN1, ADGRF4, RAB11FIP5, CDH1, NHERF2, ITGA3, LAMC1, GRINA, SREBF1, DCAF15, KRT14, ZNF598, PRRC2A, LY6D, GPR176, RAB25, CKAP4, SMAD3,
SART1, USP5, DLST, COL1A1, PES1, SCARF2, TMEM214, EEF2, MAN1B1, NOP9, POFUT2, N4BP3, PTPN23, RANGAP1, CERS3, COL12A1, RCC2, SUPT6H, BOK, KRT19, ARFGAP1, TSPAN4, JAG2, PNPLA6, PCDH1
